GO term: mitochondrial ATP-gated potassium channel complex
Species: Gallus gallus
Database: Gene Ontology annotations
Description: A protein-containing complex that is capable of the ATP-dependent diffusion of a potassium ion across the mitochondrial inner membrane.
Identifier: GO:0062157
Parent terms: is a potassium channel complex
Aspect: cellular component
Evidence codes: IEA electronic annotation

Genes annotated directly (1):
- ABCB8 (ATP binding cassette subfamily B member 8): part of, IEA
